Gene set: MP_PERIORBITAL_EDEMA
Species: Mus musculus
Database: MSigDB 2026.2.Mm, Mammalian Phenotype Ontology
Description: accumulation of an excessive amount of fluid in the area around the orbit
Exact source: MP:0001788

Members (8):
Neu1, Foxc2, Nfatc3, Chd7, Trp73, Ptpn14, Nfkbiz, Rad23b
